selenotransferase activity
Drosophila melanogaster, Gene Ontology annotations

Catalysis of the transfer of a selenium-containing group from one compound (donor) to another (acceptor).

Identifier: GO:0016785
Synonyms: transferase activity, transferring selenium-containing groups
Parent terms: is a transferase activity
Child terms with annotated genes: O-phosphoseryl-tRNA(Sec) selenium transferase activity (1)
Aspect: molecular function
Evidence codes: IEA electronic annotation

Genes annotated directly (1):
- SecS (Sec synthetase): enables, IEA
